NA, Skin
Homo sapiens, singleCellBase

Subtypes: AXL NRG1 doubly positive cells; Spinous; WNTI; Follicular; Channel; Mel2
Papers: SFRP2/DPP4 and FMO1/LSP1 Define Major Fibroblast Populations in Human Skin | Single-cell RNA-seq analysis identifies markers of resistance to targeted BRAF inhibitors in melanoma cell populations | Transcriptional Programming of Normal and Inflamed Human Epidermis at Single-Cell Resolution
Tissue: Skin

Markers, PMID 29080679 (3):
CLDN5, CDH5, VWF

Markers, PMID 29080679 (5):
CALD1, CNN1, RGS5, TPM1, TPM2

Markers, PMID 30061114 (6):
- AXL (AXL receptor tyrosine kinase)
- FGFR1 (fibroblast growth factor receptor 1)
- NGFR (nerve growth factor receptor)
- WNT5A (Wnt family member 5A)
- JUN (Jun proto-oncogene, AP-1 transcription factor subunit)
- NRG1 (neuregulin 1)

Markers, PMID 30355494 (4):
- DSG1 (desmoglein 1)
- KRT1 (keratin 1)
- DSP (desmoplakin)
- KRT10 (keratin 10)

Markers, PMID 30355494 (4):
DKK3, FRZB, SFRP1, WIF1

Markers, PMID 30355494 (4):
KRT17 APOC1 S100A2 APOE

Markers, PMID 30355494 (9):
- ATP1A1 (ATPase Na+/K+ transporting subunit alpha 1)
- ATP1B1 (ATPase Na+/K+ transporting subunit beta 1)
- ATP1B3 (ATPase Na+/K+ transporting subunit beta 3)
- ATP5F1B (ATP synthase F1 subunit beta)
- FXYD3 (FXYD domain containing ion transport regulator 3)
- GJB2 (gap junction protein beta 2)
- GJB6 (gap junction protein beta 6)
- SLC25A5 (solute carrier family 25 member 5)
- VDAC2 (voltage dependent anion channel 2)

Markers, PMID 30355494 (3):
MLA, TYRP1, PMEL
